Organism: Homo sapiens
Source: Gene Ontology annotations
Aspect: biological process
Evidence codes: IBA biological aspect of ancestor; IDA direct assay; IEA electronic annotation; IMP mutant phenotype; NAS non-traceable author statement

Genes annotated directly (8):
- CLDN19 (claudin 19): involved in, IBA
- WDR1 (WD repeat domain 1): involved in, IDA PMID:25792565
- VCL (vinculin): involved in, IMP PMID:9700171
- RHOC (ras homolog family member C): involved in, IDA PMID:20974804; IEA
- CTNNA1 (catenin alpha 1): involved in, NAS PMID:9700171
- FBF1 (Fas binding factor 1): involved in, IMP PMID:18838552
- PKN2 (protein kinase N2): involved in, IMP PMID:20974804; IEA
- RHOA (ras homolog family member A): involved in, IMP PMID:20974804; IEA

Further genes annotated to more specific terms (30):
- MICALL2 (MICAL like 2)
- APC (APC regulator of Wnt signaling pathway)
- CDH5 (cadherin 5)
- POF1B (POF1B actin binding protein)
- ESAM (endothelial cell adhesion molecule)
- OCLN (occludin)
- CLDN3 (claudin 3)
- CLDN9 (claudin 9)
- GRHL2 (grainyhead like transcription factor 2)
- FRMPD2 (FERM and PDZ domain containing 2)
- ABI2 (abl interactor 2)
- MPP7 (MAGUK p55 scaffold protein 7)
- PECAM1 (platelet and endothelial cell adhesion molecule 1)
- SLC39A9 (solute carrier family 39 member 9)
- TBCD (tubulin folding cofactor D)
- OCEL1 (occludin/ELL domain containing 1)
- RAB13 (RAB13, member RAS oncogene family)
- MARVELD2 (MARVEL domain containing 2)
- CLDN1 (claudin 1)
- PAK2 (p21 (RAC1) activated kinase 2)
- ECT2 (epithelial cell transforming 2)
- DLG1 (discs large MAGUK scaffold protein 1)
- PARD3 (par-3 family cell polarity regulator)
- AFDN (afadin, adherens junction formation factor)
- MARVELD3 (MARVEL domain containing 3)
- ARL2 (ARF like GTPase 2)
- PDCD6IP (programmed cell death 6 interacting protein)
- RAMP2 (receptor activity modifying protein 2)
- CLDN6 (claudin 6)
- STRN (striatin)

GO term: apical junction assembly
The formation of an apical junction, a functional unit located near the cell apex at the points of contact between epithelial cells composed of the tight junction, the zonula adherens junction and the desmosomes, by the aggregation, arrangement and bonding together of its constituents.
Identifier: GO:0043297
Synonyms: apical junction complex assembly
Parent terms: is a cell-cell junction assembly
Child terms with annotated genes: zonula adherens assembly (1); bicellular tight junction assembly (29)
